actomyosin contractile ring
Mus musculus, Gene Ontology annotations

A cytoskeletal structure composed of actin filaments and myosin that forms beneath the plasma membrane of many cells, including animal cells and yeast cells, in a plane perpendicular to the axis of the spindle, i.e. the cell division plane. In animal cells, the contractile ring is located at the cleavage furrow. In budding fungal cells, e.g. mitotic S. cerevisiae cells, the contractile ring forms at the mother-bud neck before mitosis.

Identifier: GO:0005826
Synonyms: CAR; contractile actomyosin ring
Parent terms: is a contractile ring; part of cortical actin cytoskeleton; part of cell division site
Aspect: cellular component
Evidence codes: IBA biological aspect of ancestor; IDA direct assay; IEA electronic annotation; ISO sequence orthology; ISS sequence or structural similarity; NAS non-traceable author statement

Genes annotated directly (7):
- Anln (anillin, actin binding protein): is active in, IBA | located in, ISO; IEA
- Maea (macrophage erythroblast attacher): located in, IEA; ISO
- Myh2 (myosin, heavy polypeptide 2, skeletal muscle, adult): located in, IDA PMID:15548599
- Myh9 (myosin, heavy polypeptide 9, non-muscle): located in, ISS; IEA; ISO
- Pstpip1 (proline-serine-threonine phosphatase-interacting protein 1): located in, IDA PMID:9265651
- Rtkn (rhotekin): is active in, IBA
- Septin2 (septin 2): located in, NAS PMID:9203580
